Organism: Drosophila melanogaster
Source: Gene Ontology annotations
Aspect: molecular function
Evidence codes: IBA biological aspect of ancestor; IEA electronic annotation; ISS sequence or structural similarity

Genes annotated directly (6):
- Srp14 (Signal recognition particle 14): enables, IEA
- Srp19 (Signal recognition particle 19): enables, IEA; IBA
- Srp54k (Signal recognition particle 54k): enables, IEA; ISS; IBA
- Srp68 (Signal recognition particle 68): enables, IEA
- Srp72 (Signal recognition particle 72): enables, IEA; IBA
- Srp9 (Signal recognition particle 9): enables, IEA

GO term: 7S RNA binding
Binding to a 7S RNA, the RNA component of the signal recognition particle (SRP).
Identifier: GO:0008312
Parent terms: is a RNA binding
